Organism: Homo sapiens
Source: Orphanet rare diseases and associated genes

Associated genes (1):
- ACSF3 (acyl-CoA synthetase family member 3): disease-causing germline mutation(s), PMID:21841779

Disease: Combined malonic and methylmalonic acidemia
A rare inborn error of metabolism characterized by elevation of malonic acid (MA) and methylmalonic acid (MMA) in body fluids, with higher levels of MMA than MA. CMAMMA presents in childhood with metabolic acidosis, developmental delay, dystonia and failure to thrive or in adulthood with seizures, memory loss and cognitive decline.
Identifier: ORPHA:289504
Parent terms: is a Classic organic aciduria; is a Rare syndromic intellectual disability without multiple congenital anomalies/dysmorphic syndrome
